Gene list: PMC6565995 F2
Species: Homo sapiens
Database: Enrichr library PFOCR Pathways 2023
Study: PMC6565995
Set type: genes read from a pathway figure of a published paper
Resource: https://pfocr.wikipathways.org/

Genes (10):
MVK MVD HMGCR ACAT1 HMGCS2 CRPPA FDPS ACAT2 HMGCS1 ACAT3
